Organism: Homo sapiens
Source: Gene Ontology annotations
Aspect: biological process
Evidence codes: IEA electronic annotation; IMP mutant phenotype; ISS sequence or structural similarity

Genes annotated directly (2):
- MYOCD (myocardin): involved in, IMP PMID:31513549
- RBP4 (retinol binding protein 4): involved in, ISS; IEA

GO term: urinary bladder development
The process whose specific outcome is the progression of the urinary bladder over time, from its formation to the mature structure. The urinary bladder is an elastic, muscular sac situated in the anterior part of the pelvic cavity in which urine collects before excretion.
Identifier: GO:0060157
Parent terms: is a animal organ development; part of renal system development
